Merluccius gayi: curated Gene Ontology annotations
Source: UniProt-GOA
Evidence codes: ISS sequence or structural similarity

nucleoside triphosphate biosynthetic process (biological process, GO:0009142)
- nme2 (Nucleoside diphosphate kinase B): involved in, ISS

cytoplasm (cellular component, GO:0005737)
- nme2: located in, ISS

nucleus (cellular component, GO:0005634)
- nme2: located in, ISS

kinase activity (molecular function, GO:0016301)
- nme2: enables, ISS (has input L-threonine residue; has output O-phosphonato-L-threonine(2-) residue; has input L-serine residue; has output O-phospho-L-serine(2-) residue)

nucleoside diphosphate kinase activity (molecular function, GO:0004550)
- nme2: enables, ISS; enables, ISS (has input dTDP(3-); has output dTTP(4-))

protein histidine kinase activity (molecular function, GO:0004673)
- nme2: enables, ISS
